regulation of vitamin D receptor signaling pathway
Homo sapiens, miEAA, miRPathDB GO Biological process mature

microRNAs (2):
hsa-miR-96-5p, hsa-miR-1-3p
